# hypertension

Organism: Rattus norvegicus
Source: Rat Genome Database, Mammalian Phenotype annotations

sustained high blood pressure at a level that is likely to result in cardiovascular disease and/or other pathological states

Genes whose perturbation gives this phenotype (2):
- Lepr (leptin receptor): PMID:27465994; PMID:30278832
- Nppb (natriuretic peptide B): PMID:26063669

Further genes annotated to more specific terms (39):
- Lgr6 (leucine-rich repeat-containing G protein-coupled receptor 6)
- Brinp2 (BMP/retinoic acid inducible neural specific 2)
- Nox4 (NADPH oxidase 4)
- Hsd11b2 (hydroxysteroid 11-beta dehydrogenase 2)
- Tnr (tenascin R)
- Prelp (proline and arginine rich end leucine rich repeat protein)
- Cop1 (COP1, E3 ubiquitin ligase)
- Mgat5 (alpha-1,6-mannosylglycoprotein 6-beta-N-acetylglucosaminyltransferase)
- Fmod (fibromodulin)
- Psme2-ps1 (proteasome activator subunit 2, pseudogene 1)
- Plekha7 (pleckstrin homology domain containing A7)
- Astn1 (astrotactin 1)
- Btg2 (BTG anti-proliferation factor 2)
- Kcnj1 (potassium inwardly-rectifying channel, subfamily J, member 1)
- Resp18 (regulated endocrine-specific protein 18)
- Ren (renin)
- Nckap5 (NCK-associated protein 5)
- Ncf2 (neutrophil cytosolic factor 2)
- Ccl2 (C-C motif chemokine ligand 2)
- Sh2b3 (SH2B adaptor protein 3)
- Chi3l1 (chitinase 3 like 1)
- Cd247 (Cd247 molecule)
- Sox13 (SRY-box transcription factor 13)
- Tmem163 (transmembrane protein 163)
- Tuba1c-ps1 (tubulin, alpha 1C, pseudogene 1)
- Chit1 (chitinase 1)
- Optc (opticin)
- Etnk2 (ethanolamine kinase 2)
- Mmp9 (matrix metallopeptidase 9)
- Gpr37l1 (G protein-coupled receptor 37-like 1)
- Plekha6 (pleckstrin homology domain containing A6)
- Pappa2 (pappalysin 2)
- Alms1 (ALMS1, centrosome and basal body associated protein)
- C3 (complement C3)
- Rnpep (arginyl aminopeptidase)
- Ipo9 (importin 9)
- Ptprv (protein tyrosine phosphatase, receptor type, V)
- Mybph (myosin binding protein H)
- Syt2 (synaptotagmin 2)

Identifier: MP:0000231
Parent terms: is a increased systemic arterial blood pressure
Child terms with annotated genes: salt-sensitive hypertension (38); decreased susceptibility to hypertension (5)
